regulation of voltage-gated calcium channel activity
Sus scrofa, Gene Ontology annotations

Any process that modulates the frequency, rate or extent of voltage-gated calcium channel activity.

Identifier: GO:1901385
Synonyms: regulation of depolarization-activated voltage gated calcium channel activity; regulation of depolarization-activated voltage-gated calcium channel; regulation of depolarization-activated voltage-gated calcium channel activity; regulation of voltage gated calcium channel activity; regulation of voltage-dependent calcium channel activity; regulation of voltage-gated calcium ion channel activity
Parent terms: is a regulation of transmembrane transporter activity
Aspect: biological process
Evidence codes: ISS sequence or structural similarity

Genes annotated directly (1):
- HPCA (hippocalcin): involved in, ISS
